Organism: Homo sapiens
Source: miEAA, NPInter mature

microRNAs (52):
hsa-miR-1976 hsa-miR-130a-3p hsa-miR-17-3p hsa-miR-20a-3p hsa-miR-325 hsa-miR-618 hsa-miR-20b-3p hsa-miR-767-3p hsa-miR-519b-3p hsa-miR-29a-3p hsa-miR-519d-3p hsa-miR-371a-3p hsa-miR-3163 hsa-miR-106b-3p hsa-miR-27a-3p hsa-miR-4282 hsa-miR-182-3p hsa-miR-1285-3p hsa-miR-107 hsa-miR-3666 hsa-miR-301b-3p hsa-miR-490-3p hsa-miR-93-3p hsa-miR-365a-3p hsa-miR-2054
hsa-miR-221-3p hsa-miR-4277 hsa-miR-19a-3p hsa-miR-18b-3p hsa-miR-519c-3p hsa-miR-301a-3p hsa-miR-3183 hsa-miR-4310 hsa-miR-4253 hsa-miR-924 hsa-miR-526b-3p hsa-miR-612 hsa-miR-19b-1-5p hsa-miR-29b-2-5p hsa-miR-454-3p hsa-miR-130b-3p hsa-miR-519a-3p hsa-miR-1228-3p hsa-miR-103a-2-5p hsa-miR-542-3p hsa-miR-29c-3p hsa-miR-27b-3p hsa-miR-4295 hsa-miR-31-3p hsa-miR-106a-3p
hsa-miR-548t-5p hsa-miR-4326

microRNA set: IL1RAP
